GO term: parallel fiber to Purkinje cell synapse
Species: Mus musculus
Database: Gene Ontology annotations
Description: An excitatory synapse formed by the parallel fibers of granule cells synapsing onto the dendrites of Purkinje cells.
Identifier: GO:0098688
Parent terms: is a excitatory synapse
Aspect: cellular component
Evidence codes: EXP inferred from experiment; IDA direct assay; IEA electronic annotation; IEP expression pattern; IMP mutant phenotype; ISO sequence orthology

Genes annotated directly (27):
- Kcnj3 (potassium inwardly-rectifying channel, subfamily J, member 3): is active in, IDA PMID:19558451 | located in, IEA
- Tmem240 (transmembrane protein 240): is active in, IDA PMID:32002801
- Ppp3r1 (protein phosphatase 3, regulatory subunit B, alpha isoform (calcineurin B, type I)): is active in, IDA PMID:20797538; IMP PMID:20797538
- Ctnna2 (catenin alpha 2): is active in, IDA PMID:8909549
- Unc13c (unc-13 homolog C): is active in, IDA PMID:11150314; IMP PMID:11150314
- Sptbn2 (spectrin beta, non-erythrocytic 2): is active in, IDA PMID:22090485; IMP PMID:22090485
- Gnb5 (guanine nucleotide binding protein (G protein), beta 5): is active in, IDA PMID:27965545
- Cadps2 (Ca2+-dependent activator protein for secretion 2): is active in, IDA PMID:14715936
- Susd4 (sushi domain containing 4): is active in, IDA PMID:33661101; IMP PMID:33661101
- Atp2b3 (ATPase, Ca++ transporting, plasma membrane 3): is active in, ISO | located in, ISO
- Gnao1 (guanine nucleotide binding protein, alpha O): is active in, IDA PMID:34248508; ISO | located in, IEA
- Kcnj9 (potassium inwardly-rectifying channel, subfamily J, member 9): is active in, IDA PMID:19558451 | located in, IEA
- Stxbp1 (syntaxin binding protein 1): is active in, IDA PMID:32494600
- Plcb4 (phospholipase C, beta 4): is active in, IDA PMID:11551922; IMP PMID:11551922
- Grid2 (glutamate receptor, ionotropic, delta 2): is active in, IDA PMID:20395510; IMP PMID:20395510; ISO; IEA | located in, IEA
- Cbln1 (cerebellin 1 precursor protein): is active in, IDA PMID:19250438
- Gria3 (glutamate receptor, ionotropic, AMPA3 (alpha 3)): is active in, IDA PMID:28103481; IMP PMID:28103481
- Grm4 (glutamate receptor, metabotropic 4): is active in, EXP PMID:8815915; IDA PMID:8815915; IMP PMID:8815915
- Cntn6 (contactin 6): is active in, IDA PMID:19672956; IEP PMID:19672956
- Cadm3 (cell adhesion molecule 3): is active in, IDA PMID:15741237
- Kcnh1 (potassium voltage-gated channel, subfamily H (eag-related), member 1): is active in, IDA PMID:25556795; IMP PMID:25556795
- Cbln3 (cerebellin 3 precursor protein): is active in, IDA PMID:17331201
- Ppfia4 (protein tyrosine phosphatase, receptor type, f polypeptide (PTPRF), interacting protein (liprin), alpha 4): is active in, IDA PMID:21618222
- Grid2ip (glutamate receptor, ionotropic, delta 2 (Grid2) interacting protein 1): is active in, IDA PMID:11826110
- Mgll (monoglyceride lipase): is active in, IDA PMID:22783023; IMP PMID:22783023
- Kcnj6 (potassium inwardly-rectifying channel, subfamily J, member 6): is active in, IDA PMID:19558451
- Calb2 (calbindin 2): is active in, IDA PMID:10220453; IDA PMID:23273895; IMP PMID:23273895

Genes annotated directly: is active in, ISO (16):
- P2rx4 (purinergic receptor P2X, ligand-gated ion channel 4)
- Atp2b2 (ATPase, Ca++ transporting, plasma membrane 2)
- Pfn1 (profilin 1)
- Scn8a (sodium channel, voltage-gated, type VIII, alpha)
- Grin2a (glutamate receptor, ionotropic, NMDA2A (epsilon 1))
- Epb41l1 (erythrocyte membrane protein band 4.1 like 1)
- Gnb2 (guanine nucleotide binding protein (G protein), beta 2)
- Snap91 (synaptosomal-associated protein 91)
- Grin2b (glutamate receptor, ionotropic, NMDA2B (epsilon 2))
- Gng7 (guanine nucleotide binding protein (G protein), gamma 7)
- Grin1 (glutamate receptor, ionotropic, NMDA1 (zeta 1))
- Picalm (phosphatidylinositol binding clathrin assembly protein)
- Synj1 (synaptojanin 1)
- P2rx2 (purinergic receptor P2X, ligand-gated ion channel, 2)
- Slc1a6 (solute carrier family 1 (high affinity aspartate/glutamate transporter), member 6)
- Pclo (piccolo (presynaptic cytomatrix protein))

Genes annotated directly: is active in, ISO; IEA (4):
- Gpm6a (glycoprotein m6a)
- P2rx6 (purinergic receptor P2X, ligand-gated ion channel, 6)
- Slc16a7 (solute carrier family 16 (monocarboxylic acid transporters), member 7)
- Slc6a9 (solute carrier family 6 (neurotransmitter transporter, glycine), member 9)
